Organism: Homo sapiens
Source: DisGeNET, curated associations
Class: Disease or Syndrome

Associated genes (6):
- NTRK1 (neurotrophic receptor tyrosine kinase 1): score 0.51; CTD; 0 papers
- ATL1 (atlastin GTPase 1): score 0.34; GENOMICS_ENGLAND; 1 papers
- NGF (nerve growth factor): score 0.32; CTD; 0 papers
- DNMT1 (DNA methyltransferase 1): score 0.31; CTD; 1 papers
- SCN9A (sodium voltage-gated channel alpha subunit 9): score 0.30; GENOMICS_ENGLAND; 1 papers
- RETREG1 (reticulophagy regulator 1): score 0.30; CTD; 1 papers

Disease: Sensory Neuropathy, Hereditary
UMLS: C0699739
